Organism: Mus musculus
Source: miEAA, miRWalk GO mature

microRNAs (3):
- mmu-miR-181a-5p
- mmu-miR-340-5p
- mmu-miR-7b-5p

microRNA set: GO0060669 embryonic placenta morphogenesis
